Organism: Mus musculus
Source: miEAA, miRPathDB GO Biological process mature

microRNAs (1):
mmu-miR-2861

microRNA set: peptidyl-lysine deacetylation
